USP46
Homo sapiens, miEAA, miRTarBase mature

microRNAs (50):
- hsa-miR-106b-5p
- hsa-miR-1179
- hsa-miR-1199-5p
- hsa-miR-1205
- hsa-miR-125b-2-3p
- hsa-miR-128-3p
- hsa-miR-1286
- hsa-miR-140-3p
- hsa-miR-16-2-3p
- hsa-miR-195-3p
- hsa-miR-216a-3p
- hsa-miR-27a-3p
- hsa-miR-27b-3p
- hsa-miR-3064-3p
- hsa-miR-3065-5p
- hsa-miR-338-5p
- hsa-miR-3606-3p
- hsa-miR-3622a-3p
- hsa-miR-3622b-3p
- hsa-miR-3681-3p
- hsa-miR-3688-3p
- hsa-miR-370-3p
- hsa-miR-374b-3p
- hsa-miR-375-3p
- hsa-miR-3920
- hsa-miR-4280
- hsa-miR-4282
- hsa-miR-4294
- hsa-miR-4303
- hsa-miR-4433b-3p
- hsa-miR-4457
- hsa-miR-4670-3p
- hsa-miR-4722-5p
- hsa-miR-4766-3p
- hsa-miR-4795-3p
- hsa-miR-4797-5p
- hsa-miR-489-3p
- hsa-miR-513a-3p
- hsa-miR-513a-5p
- hsa-miR-513b-5p
- hsa-miR-513c-3p
- hsa-miR-548ao-5p
- hsa-miR-548ax
- hsa-miR-5585-5p
- hsa-miR-6751-3p
- hsa-miR-6765-3p
- hsa-miR-6807-5p
- hsa-miR-6815-3p
- hsa-miR-6893-3p
- hsa-miR-873-5p
